# COMMD9

Organism: Homo sapiens
Source: miEAA, miRTarBase mature

microRNAs (24):
hsa-let-7b-5p, hsa-miR-1304-3p, hsa-miR-1307-3p, hsa-miR-143-5p, hsa-miR-2276-3p, hsa-miR-24-3p, hsa-miR-3194-3p, hsa-miR-423-3p, hsa-miR-4284, hsa-miR-4638-5p, hsa-miR-5001-3p, hsa-miR-504-3p, hsa-miR-564, hsa-miR-5693, hsa-miR-5698, hsa-miR-6499-3p, hsa-miR-6741-3p, hsa-miR-6778-3p, hsa-miR-6791-3p, hsa-miR-6796-3p, hsa-miR-6829-3p, hsa-miR-6836-3p, hsa-miR-6890-3p, hsa-miR-891a-3p
